GOBP_REGULATION_OF_T_CELL_COSTIMULATION
Mus musculus, MSigDB 2026.2.Mm, GO biological process

regulation of T cell costimulation

Exact source: GO:2000523

Members (5):
Ccr7, Cd160, Ephb4, Ephb6, Tnfsf4
